Organism: Nakaseomyces glabratus CBS 138
Source: Candida Genome Database phenotype annotations

Genes whose perturbation gives this phenotype (2):
- INO2 (Ino2p): null, haploid, classical genetics PMID:19875437
- INO4 (Ino4p): null, haploid, classical genetics PMID:19875437

Phenotype: RNA accumulation: absent
Abundance of a specified RNA or class of RNAs.
